# guanine nucleotide transport

Organism: Saccharomyces cerevisiae S288C
Source: Gene Ontology annotations
Aspect: biological process
Evidence codes: IDA direct assay

The directed movement of guanine nucleotides, GTP, GDP, and/or GMP, into, out of or within a cell, or between cells, by means of some agent such as a transporter or pore.

Genes annotated directly (1):
- GGC1 (Ggc1p): involved in, IDA PMID:14998997

Identifier: GO:0001408
Parent terms: is a purine nucleotide transport
Child terms with annotated genes: guanine nucleotide transmembrane transport (1)
